Disease: hypoglycemia
Species: Homo sapiens
Database: Rat Genome Database disease ontology annotations
Description: A glucose metabolism disease that is characterized by abnormally low levels of blood glucose.
Identifier: DOID:9993
Synonyms: Fasting Hypoglycemia; hypoglycaemia; Postabsorptive Hypoglycemia; Postprandial Hypoglycemia; Reactive Hypoglycemia
Parent terms: is a endocrine pancreas disease; is a glucose metabolism disease
Child terms with annotated genes: adrenocorticotropic hormone deficiency (2); HMG-CoA synthase 2 deficiency (1); carnitine palmitoyltransferase I deficiency (2); leucine-sensitive hypoglycemia of infancy (1); hypoinsulinemic hypoglycemia with hemihypertrophy (1); hyperinsulinemic hypoglycemia (17); Neonatal Hypoglycemia, Simulating Foetopathia Diabetica (44); Carnitine Palmitoyltransferase II Deficiency, Infantile (1)
Evidence codes: EXP inferred from experiment; IAGP association of genotype and phenotype; IEP expression pattern; IMP mutant phenotype; ISO sequence orthology

Genes annotated directly (89):
- ABCC8 (ATP binding cassette subfamily C member 8): IAGP from ClinVar PMID:10204114; IAGP from ClinVar PMID:14715863; ISO PMID:18776135
- AGL (amylo-alpha-1,6-glucosidase and 4-alpha-glucanotransferase): IAGP from ClinVar PMID:25741868
- AGO1 (argonaute RISC component 1): IAGP from ClinVar PMID:25741868
- AGRN (agrin): IAGP from ClinVar PMID:25741868
- AGTR2 (angiotensin II receptor type 2): IAGP PMID:18328310
- AHR (aryl hydrocarbon receptor): EXP from CTD PMID:34848246
- AKT2 (AKT serine/threonine kinase 2): IAGP PMID:21979934
- ANKRD11 (ankyrin repeat domain 11): IAGP from ClinVar PMID:25741868
- ATP5F1D (ATP synthase F1 subunit delta): IAGP from ClinVar PMID:29478781
- BAP1 (BRCA1 associated deubiquitinase 1): IAGP from ClinVar PMID:25741868
- BICD2 (BICD cargo adaptor 2): IAGP from ClinVar PMID:25741868
- BRAT1 (BRCA1 associated ATM activator 1): IAGP from ClinVar PMID:22279524
- CA5A (carbonic anhydrase 5A): IAGP from ClinVar PMID:25741868
- CACNA1C (calcium voltage-gated channel subunit alpha1 C): EXP from CTD PMID:15454078
- CHD7 (chromodomain helicase DNA binding protein 7): IAGP from ClinVar; IAGP from ClinVar PMID:22461308; IAGP from ClinVar PMID:25741868
- COL5A2 (collagen type V alpha 2 chain): IAGP from ClinVar PMID:25741868
- CREB1 (cAMP responsive element binding protein 1): ISO PMID:11557984
- CRH (corticotropin releasing hormone): ISO PMID:12606499
- CYP21A2 (cytochrome P450 family 21 subfamily A member 2): IAGP from ClinVar PMID:20080860
- CYP2C9 (cytochrome P450 family 2 subfamily C member 9): IAGP PMID:15963101
- DDX3X (DEAD-box helicase 3 X-linked): IAGP from ClinVar PMID:22722829
- DMD (dystrophin): IAGP from ClinVar PMID:25741868
- DNMT3A (DNA methyltransferase 3 alpha): IAGP from ClinVar PMID:25741868
- DPAGT1 (dolichyl-phosphate N-acetylglucosaminephosphotransferase 1): IAGP from ClinVar PMID:22742743; IAGP from ClinVar PMID:25741868
- EFHC1 (EF-hand domain containing 1): IAGP from ClinVar PMID:28492532
- EPO (erythropoietin): IEP PMID:19211168
- ERCC6 (ERCC excision repair 6, chromatin remodeling factor): IAGP from ClinVar PMID:25741868
- FAH (fumarylacetoacetate hydrolase): IAGP from ClinVar PMID:11278491
- FARS2 (phenylalanyl-tRNA synthetase 2, mitochondrial): IAGP from ClinVar PMID:25741868
- FBP1 (fructose-bisphosphatase 1): IAGP from ClinVar PMID:25741868
- G6PC1 (glucose-6-phosphatase catalytic subunit 1): IAGP from ClinVar PMID:25741868
- GALT (galactose-1-phosphate uridylyltransferase): IAGP from ClinVar PMID:10070616
- GCK (glucokinase): IAGP PMID:9435328
- GIGYF1 (GRB10 interacting GYF protein 1): IAGP from ClinVar PMID:25741868
- GLI2 (GLI family zinc finger 2): IAGP from ClinVar PMID:25741868
- GLUD1 (glutamate dehydrogenase 1): IAGP PMID:10636977
- GPX3 (glutathione peroxidase 3): ISO PMID:21738719
- GRIN2B (glutamate ionotropic receptor NMDA type subunit 2B): ISO PMID:20056114
- GSR (glutathione-disulfide reductase): EXP from CTD PMID:20620209
- GTPBP3 (GTP binding protein 3, mitochondrial): IAGP from ClinVar PMID:25741868
- GYS2 (glycogen synthase 2): IAGP from ClinVar PMID:16199547; IAGP from ClinVar PMID:25741868
- HECW2 (HECT, C2 and WW domain containing E3 ubiquitin protein ligase 2): IAGP from ClinVar PMID:25741868
- HMGCS2 (3-hydroxy-3-methylglutaryl-CoA synthase 2): IAGP from ClinVar PMID:25741868
- HNF1A (HNF1 homeobox A): EXP from CTD PMID:15787664
- HNF4A (hepatocyte nuclear factor 4 alpha): IAGP PMID:18268044; ISO PMID:17407387
- IFIH1 (interferon induced with helicase C domain 1): IAGP from ClinVar PMID:25620204
- IGF2 (insulin like growth factor 2): EXP from CTD PMID:3185662
- IL1B (interleukin 1 beta): EXP from CTD PMID:1884014
- INPPL1 (inositol polyphosphate phosphatase like 1): ISO PMID:11343120
- INS (insulin): EXP from CTD PMID:1324617
- INS-IGF2 (INS-IGF2 readthrough): ISO from CTD PMID:18545258
- INSR (insulin receptor): IAGP from ClinVar PMID:29082893
- KCNA2 (potassium voltage-gated channel subfamily A member 2): IAGP from ClinVar PMID:25741868
- KCNJ11 (potassium inwardly rectifying channel subfamily J member 11): IAGP from ClinVar PMID:27908292
- KCNV2 (potassium voltage-gated channel modifier subfamily V member 2): IAGP from ClinVar PMID:17896311
- KLHL7 (kelch like family member 7): IAGP from ClinVar PMID:25741868
- LZTR1 (leucine zipper like post translational regulator 1): IAGP from ClinVar PMID:24362817
- MAP2K1 (mitogen-activated protein kinase kinase 1): IAGP from ClinVar PMID:25741868
- MTTP (microsomal triglyceride transfer protein): IAGP from ClinVar PMID:25741868
- NDUFAF5 (NADH:ubiquinone oxidoreductase complex assembly factor 5): IAGP from ClinVar PMID:25741868
- NSD1 (nuclear receptor binding SET domain protein 1): IAGP from ClinVar; IAGP from ClinVar PMID:25741868
- NSD2 (nuclear receptor binding SET domain protein 2): IAGP from ClinVar PMID:23823660
- OXCT1 (3-oxoacid CoA-transferase 1): IAGP from ClinVar PMID:25741868
- PGAP1 (post-GPI attachment to proteins inositol deacylase 1): IAGP from ClinVar PMID:25741868
- PHKA2 (phosphorylase kinase regulatory subunit alpha 2): IAGP from ClinVar PMID:25741868
- PIK3CA (phosphatidylinositol-4,5-bisphosphate 3-kinase catalytic subunit alpha): IAGP from ClinVar; IAGP from ClinVar PMID:22209294
- PIK3R1 (phosphoinositide-3-kinase regulatory subunit 1): ISO PMID:9988280
- PNMT (phenylethanolamine N-methyltransferase): ISO PMID:15494609
- PNPO (pyridoxamine 5'-phosphate oxidase): IAGP from ClinVar PMID:19759001; IAGP from ClinVar PMID:28492532
- POGZ (pogo transposable element derived with ZNF domain): IAGP from ClinVar PMID:25741868
- PPARA (peroxisome proliferator activated receptor alpha): EXP from CTD PMID:16777972
- PPP1R3A (protein phosphatase 1 regulatory subunit 3A): IAGP PMID:9814479
- PRL (prolactin): IEP PMID:16617309
- PTPN11 (protein tyrosine phosphatase non-receptor type 11): IAGP from ClinVar PMID:15520399
- PURA (purine rich element binding protein A): IAGP from ClinVar PMID:25741868
- PUS7 (pseudouridine synthase 7): IAGP from ClinVar PMID:25741868
- RANBP2 (RAN binding protein 2): IAGP from ClinVar PMID:28492532
- RARB (retinoic acid receptor beta): IAGP from ClinVar PMID:25741868
- SERPINA1 (serpin family A member 1): EXP from CTD PMID:17659342
- SLC35A2 (solute carrier family 35 member A2): IAGP from ClinVar PMID:25741868
- SOD2 (superoxide dismutase 2): EXP from CTD PMID:20620209
- SPTB (spectrin beta, erythrocytic): IAGP from ClinVar PMID:25741868
- TAB2 (TGF-beta activated kinase 1 (MAP3K7) binding protein 2): IAGP from ClinVar PMID:25741868
- TANGO2 (transport and golgi organization 2 homolog): IAGP from ClinVar PMID:25741868
- TBX19 (T-box transcription factor 19): IAGP from ClinVar PMID:25741868
- TH (tyrosine hydroxylase): ISO PMID:16396986
- TNF (tumor necrosis factor): EXP from CTD PMID:8774068
- UCP3 (uncoupling protein 3): IMP PMID:10935638
- VWF (von Willebrand factor): IAGP from ClinVar PMID:16985174

Genes annotated directly: IAGP from ClinVar (8):
CHCHD4, CYP11A1, NCKAP1, PRR12, SLC30A9, TAF1, UQCRC1, WNT7A

Further genes annotated to more specific terms (52):
ASXL2, BTK, CACNA1D, CAMK2B, CIT, COL12A1, CPT1A, CPT2, CREBBP, DNHD1, DNMT1, DYRK1A, EP300, EZH1, GATAD2B, GH1, GPC3, HADH, HADHB, HFE, HMBS, IQSEC2, KCNT2, KMT2E, LOC129992931,
MAGEL2, MAST3, NAA15, NARS2, NPC1, PADI3, PHIP, PIGQ, POMP, PSMB9, RAF1, RINT1, SLC16A1, SLC25A36, TANC2, TBC1D4, TRIO, TRIP11, TTC7A, UGP2, USP9X, VARS2, WAC, WARS2, YARS1,
ZBTB18, ZFX
